# regulation of NK T cell differentiation

Organism: Canis lupus familiaris
Source: Gene Ontology annotations
Aspect: biological process
Evidence codes: IEA electronic annotation

Any process that modulates the frequency, rate or extent of natural killer T cell differentiation.

Genes annotated directly (2):
- ZNF683 (zinc finger protein 683): involved in, IEA
- PRDM1 (PR/SET domain 1): involved in, IEA

Further genes annotated to more specific terms (1):
ZBTB16

Identifier: GO:0051136
Synonyms: regulation of natural killer T cell differentiation; regulation of natural T cell differentiation; regulation of NK T lymphocyte differentiation; regulation of NK T-cell differentiation; regulation of NK T-lymphocyte differentiation; regulation of NKT cell differentiation
Parent terms: is a regulation of alpha-beta T cell differentiation
Regulates: regulates NK T cell differentiation
Child terms with annotated genes: positive regulation of NK T cell differentiation (1)
